# ZNF140 (zinc finger protein 140)

Organism: Homo sapiens
Source: ChEA3 tissue library, fibroblast
Content: genes co-expressed with the factor in samples of this tissue

Co-expressed genes (300):
ZDHHC20P1, BSNDP2, OSTC, CYCSP4, SDHD, GPHA2, SEC22B, TXNDC9, SAR1A, RPL23AP70, RWDD3, ARID5B, NDUFV2P1, SKP1, TFPI, MAPK1IP1L, TMEM263, PRH1, CAPZA2, UBA52P7, ZFAND6, TLK1, SDCBP, UBE2Q2P10, SLC48A1,
HSPE1-MOB4, DLD, DCPH1, SRP9, LYSMD1, SPCS1, ARF4, SSR1, MMADHC, PRDX3, RAB1A, CTD-2325A15.3, DCAF13, JKAMP, MED4, UBE2V2, PSMA3, FAM171B, MTND6P24, CSNK1A1, PPP6C, HNRNPH1, BTF3L4, COMMD8, ARL2BPP2,
TMEM14C, PIP4K2A, TMEM35B, UBE4A, CNEP1R1, PSMA4, SRPRB, DNAJC3, MORF4L2, RNASE4, LXN, CAPZA1, RAB18, RP11-113D6.10, MRPL42, LYRM1, WTAP, TMEM243, STRN3, SYPL1, TCEAL8, MED21, BPIFC, GOLT1B, RO60,
DYNLT1, KHDC1L, CACUL1, THUMPD1, ASCC1, PSMC6, SELENOF, GNG10, TMEM230, RNF13, CFL2, NDUFV2, CALM2, YWHAZ, BET1, PAIP2, OFD1P4Y, RFTN2, BNIP2, DCUN1D1, UBE2B, TMEM126A, ATP6V1A, FAM204A, RP11-383J24.2,
PSMA1, TXNL1, METTL5, PPP1CB, AASDHPPT, C18orf32, TSPYL1, MIER1, EIF2S3, COQ10B, C1orf56, CDK7, EIF1B, SLC38A6, SFT2D1, SEPTIN7, ANAPC13, MTHFS, MBIP, TANK, GNG5, DPY30, CNIH4, CNBP, MRPS18C,
TRAPPC3L, NDUFS4, UBE2D3, SMIM20, IFTAP, ASF1A, LSM1, ZNG1B, DPM1, TAF9, COPS5, TRMT61B, SEPTIN4, GOLGA7, SUMO1, GTF2A2, NAA20, PLGRKT, CD164, COMMD3, FAM227B, TMEM167A, CTBS, NDUFAF4, NDUFAF1,
DUSP11, TMEM33, THUMPD3P1, IFNA13, TBL1XR1, ALG8, GABARAPL2, ATP6V1D, PPP1R2, ZNG1A, IAH1, AC073052.1, SRP14, PAFAH1B2, PTS, PSMB5, RCHY1, TIMM17A, TCEAL9, TMEM128, TAS2R12P, PSMA6, ARHGAP15, SVBP, MORF4L1,
PPP2R3C, C6orf62, MEIS1, MGST1, PCNP, DNAJB9, HADHB, NDUFB5, NDUFC1, NDUFB3, PSMA2, CTB-1I21.2, COPS4, RPL15, GTF3C6, TET1P1, AP002962.1, SLC39A9, CHP1, RP11-500M8.7, DCUN1D4, COMMD3-BMI1, PPA1, CKLF, SH3BGRL,
MRPL32, ATG12, EEF1AKMT1, ARV1, TMBIM4, SHLD2, MOSPD2, AC024560.3, RP11-732A19.1, RP6-127F18.2, BCAS2, ARPC5, PRELID3B, SEPHS1P7, CNN3, RAP1B, ADGRF4, CMC1, MRPL13, SMG1P5, TSG101, LSM12, IFNGR1, ZNF442, SF3B6,
UNC50, ZCCHC7, TOR1AIP2, PPA2, MRPL36, RPL32P26, ATP5PB, PDXDC2P, CHORDC1, PHACTR2, TRA2A, SRP19, PTBP2, RBM7, LYPLA2P2, SNRPE, SMIM26, DECR1, ST7, ASB4, RPF1, SCFD1, SNX4, CUL5, TMCO1,
SRI, MAT2B, ERP44, ETFRF1, TVP23B, SHLD2P3, TRIAP1, SLC35A1, GHITM, EXTL2, EXOSC1, CYP20A1, FTL, RARS2, AC107982.4, DZIP3, PDHB, METTL21EP, TRPV3, SEC61B, CCDC90B, GGPS1, AP3S1, ASTE1, C11orf58,
FKBP7, CDC26, FRG1HP, EMC4, CDC123, LPAR6, CYP46A1, UBE2D1, TMEM60, SCP2, DUSP12, PRPSAP2, CASP4, PDCD10, FASTKD2, PPWD1, SMIM15, SUB1, PSMG2, CIBAR1, ZNF706, RWDD2B, HIKESHI, RARS1, MPC1
